regulation of mast cell degranulation
Sus scrofa, Gene Ontology annotations

Any process that modulates the frequency, rate, or extent of mast cell degranulation.

Identifier: GO:0043304
Synonyms: regulation of mast cell granule exocytosis
Parent terms: is a regulation of myeloid leukocyte mediated immunity; is a regulation of leukocyte degranulation
Regulates: regulates mast cell degranulation
Child terms with annotated genes: negative regulation of mast cell degranulation (1); positive regulation of mast cell degranulation (6)
Aspect: biological process
Evidence codes: IBA biological aspect of ancestor; IEA electronic annotation

Genes annotated directly (3):
- FERRY3 (FERRY endosomal RAB5 effector complex subunit 3): involved in, IBA
- FES (FES proto-oncogene, tyrosine kinase): involved in, IEA
- UNC13D (unc-13 homolog D): involved in, IEA

Further genes annotated to more specific terms (7):
CD84 FGR PLA2G3 SNX4 SPHK2 VAMP7 VAMP8
